Set: lateral septal nucleus, intermediate part, periventricular
Species: Mus musculus (genes given as human orthologs)
Database: Harmonizome dataset Allen Brain Atlas Adult Mouse Brain Tissue Gene Expression Profiles
Set type: tissue
Association: gene-tissue associations by differential expression of gene across tissues
Measurement: gene expression by in situ hybridization

High expression (1000):
SLC35F4, ACP7, ABCA9, CCNA2, STPG4, RRM2, CLEC5A, GPHN, VPS51, TK1, COL6A6, ARHGAP10, CATSPERG, THBS4, ACTRT3, SNTG1, PALMD, MATN2, CATSPERD, GZMA, SAXO4, EPHX2, VLDLR, HSF5, IZUMO1,
RGS20, ADGRB3, CDKL3, IL40, CCDC157, RHPN1, GULP1, PGF, POR, KIAA0753, CRHR2, MYO10, EVC2, GPX8, CLEC4D, GPRASP3, KICS2, DIAPH1, RSPO1, RBM28, BCAP29, H2AC4, EZR, DCHS1, CFAP126,
C2orf69, WFDC9, MFRP, LMNB1, RARRES2, RNPEP, HPGD, MAN1A1, AK7, PRLR, SLC22A2, COX18, EDN1, DSCC1, DNALI1, FLNA, SPOCK3, SLC25A17, PIM3, GRK5, PCMTD2, DXO, CCND2, GLP1R, TRPC4,
CXCR4, NHS, KL, IMP4, CSN2, CNTLN, PTPN11, PNRC2, DUOX1, CSNK1G1, LRP2, DRC9, MKI67, WHRN, CD68, CDH26, MIEF2, UBE2Z, SMURF2, BAK1, CCDC169-SOHLH2, CLIC4, SSH1, TMEM106A, SYT6,
PLTP, ZMYM2, COL6A1, FER, CD300E, CTC1, TSKU, AGO3, FHAD1, TRHDE, KLHL38, UBXN10, NXN, SH2B2, HNRNPH3, MORN2, RERG, DUSP13B, MOV10L1, BRME1, NANOS3, COTL1, TMEM131L, MUSK, TWF1,
ADH1C, OR4N5, LCA5, TMED7, GPR146, CEMIP2, CDH8, ZFP36L2, ADAM12, RGS2, GM2A, PCNA, FAM3B, SMPDL3A, B2M, RAD18, ABCC4, SP2, WNT16, LSMEM1, E2F5, SLC1A7, MTA2, PRR32, U2SURP,
POLR3B, CD93, KHDRBS1, FKBP1A, MROH7, ALPL, ZDHHC7, COL23A1, TMEM245, KLHL28, CPNE8, ADAP2, LOC100652824, ID4, TTC21A, AFP, COL4A4, PTN, NLRP12, PNP, SERPINE2, OR51I1, SYS1, STEAP1, DAPP1,
RDH5, RNASEL, IDH2, MCCC2, NAAA, MAP3K1, IDO2, GHR, TPX2, CD9, ARFIP1, MOXD1, ZFYVE21, DOCK10, GABRG3, SLC1A2, EML3, PTER, PLEKHG2, DLG3, UGGT2, MYO5B, GAL3ST2, ITGA5, WFDC8,
INTS14, SURF6, CNNM2, RIPOR2, TM4SF1, FZD4, CFAP44, KLF14, ARHGAP25, C20orf96, ACACB, EGFR, STAT5A, DRC7, CXCL12, ANO2, ACTN2, CHST10, COL9A3, CFH, NTRK2, GPR6, LONP1, OCA2, TPST1,
SPDL1, MAK, IAH1, DNAH12, PTPDC1, VSIG10, RAB8B, RNASET2, ADCY5, PIDD1, GNAI1, COL15A1, CD7, NALCN, SLC35F1, WFDC2, CHKA, MSH5, ST6GALNAC2, KDM4D, SULF2, MORC1, CXCL6, REV3L, CTSC,
ARHGAP42, HEXB, BMP2K, DMAC1, PCOLCE2, ACTN1, LGALS3BP, POLR1G, ZWILCH, C10orf90, PCDHGB7, LZTS1, TXNDC16, SPATA13, FXN, IVNS1ABP, APOLD1, IL17RE, TMTC1, LRATD1, TMTC2, SOWAHA, EPCIP, COX16, DGKB,
EMCN, UBTF, SLC30A5, PGM5, SOX4, ECI1, KIF9, HSBP1, MAP6D1, DOCK4, F5, BPGM, AQP1, CASD1, PITPNM3, TENT2, HNRNPAB, XPR1, SPESP1, CFAP43, ATR, DRC3, CAPSL, C16orf90, DCLRE1C,
ABCA4, MMP28, MTMR9, CYLD, GGH, CEP89, DDX60, ZC3H12D, HTR1B, SPNS2, FABP12, CTNS, LRRC36, CEP63, CEP68, ZBTB20, PPP1R3G, DYNLRB2, F13A1, PHF5A, KAT6A, RPTN, ATP2B4, SLC32A1, GOT1L1,
MMP14, SSUH2, PRRC2C, TIAL1, PDLIM7, CLDN1, SSPN, DLL4, CLDN2, ZIC5, CEP70, CPNE5, PTRHD1, FBXL13, TBC1D8, P4HA1, TMEM107, FAM216B, IL10RA, ECRG4, SRCAP, LIMD1, LOC100506944, PDLIM4, SP8,
NOTCH2, CYP4A22, PHKA1, DGKG, COL8A2, IVD, PIANP, H2BC4, NAGPA, TRPM3, FOLR1, UNC79, SYT14, UNC13C, PHACTR2, SOX18, MDGA2, GRIA1, SRSF7, CCDC80, ACY3, LRRK2, C6orf62, SPATA18, PISD,
SGMS2, CFAP65, UHRF2, ANKUB1, VCAM1, SNX9, LGALS9B, TOMM70, SAMD8, RIBC2, SRSF3, CRYBG3, CYP20A1, OCEL1, TRAIP, AGBL4, GRID1, BCL11B, NECAB2, SLC16A2, CLK1, SPIC, CKAP2, PCDHGA6, DNAH2,
UGT1A6, EBI3, PRC1, COL8A1, CNN3, TNFRSF19, DLG2, HORMAD1, CSRNP3, MMUT, SMPD3, NAA30, FGFRL1, MSRB3, CIMIP4, XPC, SLC24A5, CALR, HYKK, TMEM144, PSME2, MSH3, ZIC2, HLTF, KPNA2,
C1QA, TPRKB, SNTB1, WDCP, TBPL1, VIT, PEX7, GNB4, HACL1, LACTB2, LRP6, PBXIP1, PHC3, CHMP1B, RPS6KA2, TUT4, KCNJ2, TCF12, MED16, SMARCD1, CD63, KCNIP2, H2BC17, CPA6, TPCN2,
CFAP100, ORMDL2, MGMT, MAP3K19, PLA2G4F, GPRIN3, STRN, ASF1B, PBLD, SHC4, EXOSC6, ZIK1, UTP14C, PDE3A, AK8, SLC1A1, DALRD3, TSGA10, FOXR2, MLF1, SLC19A1, EIF2AK2, HIPK1, KLHL7, TSPO,
SUPT6H, EGR4, GFER, MAPK15, ANO1, CFAP45, NPAS2, FANCC, LAMA3, CDK4, HMMR, TYROBP, PYROXD1, C1orf115, MMP1, NASP, SPRR3, ITGB1, SLC22A25, GNAT3, CACNA1E, ACADSB, PDE10A, F13B, TIAM2,
TTLL8, ZFP36, NDC1, ODAD1, MEGF6, SRSF1, DCAF10, CD55, DBI, USP2, FBXO22, SOX8, XPO1, F11R, STEAP4, TRMT61A, ACAA2, AP5Z1, C10orf53, NIBAN2, SAT2, ODAD4, OSM, TMEM72, CD79A,
DLGAP5, PRKAR2B, TNFSF15, SPN, KLF2, KRT7, EGFL7, ACE, NAB1, LAMP2, MS4A2, RARB, DNAAF3, CA11, ZNF91, RNASE4, RIN3, TBXT, RNF145, PIAS2, OR5AR1, TEX56P, GNAL, WDR86, GRK1,
RIC8B, ZNF507, GPR88, PIGS, C5orf47, ATAD5, LRP5, RAI1, ITGAM, PCDH8, CFAP95, CLVS1, ZNF280C, FUBP1, GNA14, INS, TERF2, TRPV4, RTKN2, KDM3A, GNAI2, OR6N1, CFAP251, GCNT3, CHST2,
TM4SF5, SMAD4, ENKUR, SPG21, RGS9, RINL, TNFSF4, ZSWIM6, PRELP, SMC6, HEMK1, CDHR4, BTC, CA9, CNIH2, DNAJC3, CALML4, SOX2, LRRFIP1, EFCC1, BFSP2, PDYN, FAM229B, TNFSF13, VAMP3,
SYNGAP1, SAP130, ZNF780A, LUM, KCNG3, GART, TSNAXIP1, CA14, PLCD3, ZMYND10, OLFML1, CAMSAP2, SHLD1, ST8SIA2, TRIP6, SOSTDC1, EFS, MLLT3, PIGV, RBM27, TIPE1, SAXO2, AMPD1, POU2AF3, SPTBN1,
BICC1, CD14, LUC7L3, SPAG8, POLDIP3, RASD2, SERINC5, MOSPD2, TLR5, MFGE8, ZNF385B, RRP1B, TTR, CFAP69, SMARCA1, IGFBP3, UBE2B, CHUK, NETO1, ARPC2, CENPN, ZNF605, DACT1, FRMD8, MRTFB,
TSN, POSTN, CAB39L, OR8I2, SYCP2, TCAF1, ALCAM, NXT1, PPM1E, CDIN1, OSCP1, FGD5, CTSS, SLC37A2, NMI, POLD4, ABR, IQCE, SIN3B, MC3R, SLC22A17, FRMPD2, GANAB, MOB3B, ZNF287,
DLX2, SORBS3, FAM151B, SPEF1, DBN1, ADHFE1, SLC43A3, USF1, MERTK, C1QTNF5, NEU3, TAF4, RPL7, ELOVL7, PTTG1IP, SOX11, DSP, GRM7, ACAD8, AP4M1, CAP1, DRC11, KRT18, NSUN7, TPH1,
LRRC3C, FGF3, PCOLCE, NT5DC1, HNRNPR, CDH11, LATS2, STK26, MIGA1, TCEAL7, SMIM5, ACADL, YIPF7, SLC16A9, DCX, EVA1B, CHST3, AKNA, B9D1, OR4K5, PTPN5, GALNT13, VAX1, SLC37A1, TSPAN15,
TXNIP, CTTNBP2NL, LRRC20, MBD3, TROAP, SNX7, BOK, NMRK2, CRELD2, FAM110A, SBF2, MORN1, MAD2L2, HK3, SLC26A11, LINGO4, MED13, CROCC, HNRNPH1, TTC16, JAK1, DGKH, HDAC2, MRPS11, NR1H3,
SLC41A1, UNC45B, ST8SIA3, SH2D5, GLDC, MYO7A, ADORA2A, EEIG1, MYO3B, CPT1B, RBM5, VWA3A, MYO1A, LSM10, FAM117A, MSI1, SLC25A13, BUB1B, SLC35D2, ACTR3, SLC6A20, PPP1R2, MAJIN, MCTP1, RUMY1,
MYCBPAP, SRRT, NFE2L3, SLC4A2, IL18RAP, IGFBP7, ITM2C, RBP1, CFAP141, FFAR2, UBE2U, MAGT1, VPS4B, STAG2, SLC6A16, SPAG16, TBC1D21, DPEP1, STK39, SCP2D1, CACNA2D2, SEMA3B, TNR, INMT, AOPEP,
MBIP, NLRC5, DRD1, DRC1, TMOD1, TNXB, ZNF711, VGLL1, ZSWIM9, RASSF9, ZC3H8, AHNAK, WWTR1, SLC39A12, TMEM212, XDH, CDH3, IL1B, TAAR2, SH3RF2, CYYR1, MYL6B, ALDH2, CERS5, BORCS7,
ZCCHC24, PPDPF, CCDC154, ZBTB2, DLX6, SLC30A7, ANXA10, PHF14, INPPL1, C11orf87, OC90, SMAD6, SESN2, PAX1, BAHCC1, ADNP, INF2, HDGFL3, DSG2, AREL1, KDM5B, MARS2, AK9, OR56A3, UBE2T,
SGK1, PPP1CA, GALNT16, STYXL2, C8orf74, CD4, PABPC1, LIN52, DENND6A, DDX52, WFS1, SELENOS, YAP1, SLC8B1, SLC50A1, SYNDIG1L, TEKT1, AQR, CCDC180, XRN1, GFRA2, CLEC14A, OS9, GPR83, ZNF521,
SUN2, CIB4, HIPK2, BAZ2A, IL36B, CFAP91, NAA40, XKR9, CST3, NXPH2, UBALD1, SREBF1, SFT2D1, CDC42EP3, CD300LG, PPIL6, PACRGL, DNAI4, PDGFD, GPR132, FXYD1, APOE, LRRC8D, KLK8, PDPN,
HAT1, HEPACAM, ABCG8, COL13A1, WLS, NEDD9, DPP10, MIF4GD, TMEM35A, CYB5D2, PPT2, TNFSF8, NPC2, GLB1L3, CDX1, FADS1, ANKFN1, TCERG1L, DGAT2, LCA5L, STXBP3, RAB23, ZNF726, ACTG2, PGLS,
TGFB2, SERPINA9, RRAS2, ZC3H12A, FADS2, SPAST, CENPE, TRERF1, ETNK2, LILRB4, SIM1, RBM34, RRM1, MYO5C, TMEM37, NEURL1, GSTO2, UQCC4, GAD1, SIL1, TCN2, POU3F4, GPC3, DESI2, C5,
MXRA8, ALX4, DTX3, TMEM47, MCM5, CCND3, CYP17A1, OR14J1, ALG10, CSRP2, ARHGEF9, ZDBF2, C1orf50, PCDHGB6, KCNK7, SERBP1, MRGPRX3, SSC4D, OTULINL, MAEL, GLI3, SLC38A10, PPEF1, METTL1, TUBE1,
MESP1, RAB40B, LRRC46, SEMA5A, MALL, GADD45G, KHSRP, CHST1, SH3GLB2, TNFAIP8, ANKRD44, CDCA8, PHF2, MINPP1, PBK, PAG1, CHDH, ATF7IP, NONO, LTBP1, EPN2, LRRC10B, TP53, DDR2, TMED9

Low expression (593):
FAM171A2, MYSM1, LRMDA, PROC, ALLC, PRMT7, RIPOR3, SLC38A7, TMEM128, EML4, ZZEF1, ADSS1, APBA1, STXBP1, ABCA5, LMAN2, MBNL3, BFAR, TASP1, PDZK1, SAMD4A, ARSA, MYO5A, ZNF354C, CSNK2B,
SCN1B, PPIP5K2, SLC38A9, SNAP91, GJA8, GFPT2, SDHAF3, SPOCK1, TMEM143, PCDHB16, COQ10A, ACP3, CLRN1, ASAH1, FSTL3, MRPS12, UNC119, RUSC2, TRIR, MAP4K1, TNK2, FNDC10, RBKS, ZNF691, TXK,
GNPDA1, ANKRD16, DUS1L, JMJD4, THBD, CCL19, ZNF346, PPM1G, IDNK, ALG2, LPAR4, ZNF770, GPR68, OLFM1, CHCHD6, MRPS18C, ABCF1, ERCC3, OR51F2, TMEM192, SVIP, GOLT1A, HMOX2, CEP250, SLC38A12,
SIGLEC9, TMEM147, PDGFA, GALE, SLC4A7, ALKBH4, PPP2R2B, NAA60, CDK5, COIL, ICE2, GAB3, SEC11C, KIF1A, GATAD2A, AP1M1, MARCHF2, INA, MRPL13, KRT4, MASTL, CCDC22, PPP3R2, GNPTAB, CBY3,
DHRS7C, MFSD6, CDS2, PNPT1, CPB1, LYSMD2, CRACR2B, SRP68, GFM2, ZZZ3, SLC5A1, SFN, LPAR3, DDIAS, UTP6, EPM2A, PCYT1B, POLR2B, PELI3, TBC1D19, RLN3, AZIN1, COX6B1, PTGDR2, AOC2,
INPP5E, HINFP, KLC2, PEDS1, ST3GAL3, TXNRD3, ERBB2, TXNDC15, LYNX1, SKAP1, SYNE4, MGAT4A, KCNAB3, MRPS22, DNAJC27, BRD9, ULK1, GJA5, FOXI1, ANKS6, TBXAS1, PIK3AP1, M6PR, ARHGDIG, DCDC2,
LRRC69, TAS1R2, FLT3, RUNX1, LMX1A, NKRF, PDK3, TAX1BP1, GNAZ, ZNF202, HMGCLL1, HDAC5, LRRC24, WASHC5, MAFG, PYCR1, MRPS18B, CPN2, SCRG1, TTC4, NFKBIE, COMMD9, IL22RA1, ZFYVE9, ALKBH6,
EPB41L5, MMAA, APOC4, MRPS25, MAST1, TBX10, SLC35A4, POLRMT, TSPAN9, IRF9, EIF5A2, PAGR1, COX10, ANKRD35, TGFBRAP1, HMBOX1, MRPL11, CDKN3, STMN3, POGLUT1, WASHC4, PMS2, SLX4, BICD1, NUDCD3,
DYNC1I1, GPS2, EFR3B, GMDS, CD274, APBB1, C18orf54, BBLN, LYPLAL1, NEUROD1, GNG3, SYT13, PPM1L, ZNF438, DCBLD2, WDR46, ARL4C, TXNL4B, PNPO, DCAF4, HMCN1, MRPS2, PCDHA12, ARHGEF37, DDT,
FUNDC1, MTF1, HPX, CHCHD5, SYN3, ZNF274, IRGQ, PIGC, GTPBP2, RARA, PSMD11, ATMIN, NT5C2, KCNC2, FIMP1, ANKRD49, LDHD, AKAP10, SLBP, RMND1, PIEZO2, ARL5B, TRPC5, NUP42, ADM,
TMCC3, PALM2AKAP2, SCYL1, LRP3, TFEC, MRPS5, YPEL5, SMS, TRAF3IP3, VMO1, CCKAR, PRMT9, RSRC1, TAF2, FOXB1, TKFC, LYZL1, OPTN, ADGRA2, AMPH, SLC39A9, SNPH, TRMT10B, CLEC4A, DCTD,
SUCNR1, NDUFA8, ANKRD34C, CRLF1, CHRNA7, COPS8, SNCB, SPZ1, PANX3, CBR1, RPN1, MELK, MCOLN1, GLYCTK, GNAT1, NDUFB8, ARMH4, ANKIB1, FBRS, ABT1, TREML1, TEX28, TMEM202, C5orf63, HAX1,
NUP43, NIF3L1, HPS4, KLHDC2, LRRC49, SLC35H1, GSC2, KPNA3, POU4F3, MEDAG, SBSN, MED24, RTN2, OR10S1, RNF115, IRX1, ENSA, GPR61, CAPN1, ZCCHC2, ACTL7B, SCGB1A1, SPTA1, DPY19L4, YWHAH,
POLE3, CLTA, CAMSAP1, CCR9, BCL7B, GALNT15, FHIT, MRPL51, USP49, ZNF446, ETV6, BCL7C, STX1B, RTP4, TSPAN13, ANAPC2, ADAMTSL2, TMEM87A, EPHB4, BBS7, LIFR, VASH1, PGBD1, EMC9, INVS,
ARRDC2, C9orf43, AP4B1, EPHB2, FRMPD1, GAB2, CCDC186, TEDC2, P4HA2, DEPDC5, RBL1, FGFR4, LIN28A, PLCH2, RIGI, MARCHF3, TRAF7, ICA1, UTS2R, L2HGDH, CDK16, AARS1, TOMM40, ANK1, SACK1H,
ZNF341, PLSCR3, RRP36, PQBP1, SLC39A6, PAICS, ABHD8, PTDSS2, ACKR1, TAGLN2, AQP2, DENND1C, GALK2, SC5D, MRPL47, PRSS46P, CAMK2G, SRP54, KRTAP15-1, CCT8, TSPAN17, RNASEH2A, GSTM4, GAL3ST4, ORAI1,
RNF112, PPP2R5E, GALNT11, FHL5, STX8, TCF15, PYCR3, MAST2, SLC47A1, RETN, TAS2R39, MAPK10, P2RY6, EXOG, RNF185, CSDC2, PXYLP1, NPFFR2, DYNLRB1, TNFRSF12A, TMED4, ERGIC1, HGSNAT, EVPL, TXNRD2,
ACRV1, NXPH4, CRACR2A, PGAP4, COMMD8, COG5, SELE, KASH5, PPP6R2, CIZ1, UBR4, HOXB2, PSMD4, C3orf38, GPR75, CDC34, PRKAR1A, RNF130, SLC12A6, DNAJB13, ACKR4, IDH3A, RNPS1, KLC1, WDR5B,
PCDHA2, SLC25A22, DENR, TSC22D4, KLC4, SCEL, CDKN2D, PRELID3B, PCDHAC1, OR10C1, NPR2, FASN, ZNF18, SPATA31F1, ABLIM1, NCAPH2, IFNB1, MMGT1, STAP2, LHX5, FGR, SYNC, MGARP, TNPO2, TNNI3K,
SMCR8, ARHGEF1, IAPP, NTN3, NDRG3, SYN1, CIAO1, SEPTIN3, GJD2, HNF1A, DNAJC19, SPON2, EFCAB11, CS, PPIL4, KIRREL2, MTMR3, DPH7, ARID5B, LRRC75B, ARRDC1, UAP1, NAP1L3, MEPE, CCHCR1,
PIN1, RNF222, VDAC3, MIEF1, STK35, SUPT5H, PLCXD2, MTX1, ARL16, DTYMK, PHB2, TTBK1, SIRT5, GPR162, NAA10, NKIRAS1, GRSF1, ROR2, UNC80, CBLN4, CCL21, SLC30A3, CTSE, DTNBP1, SLC10A6,
SYNCRIP, KIF26B, MRPL32, SLC2A3, DPPA4, MSRB2, PEX5, TM6SF1, C1orf116, EXTL3, ZYX, ARHGAP35, KCNIP4, CORO6, DOCK9, CCS, RAP2C, CCDC85A, ZNF383, NAA15, CDX2, EPS15L1, OLFML2B, SDR42E1, SLC26A6,
ATP5PD, YTHDF1, PSMD7, HSPB2, BBS10, FLNC, ZNF764, OTP, RNPEPL1, ALDH1L2, MPZ, CISD1, MSH2, HOXC12, MTF2, VAMP1, GPAA1, RNF138, EXOC5, PHF24, SIRT3, ASCC2, SLC52A2, CMAS, SASS6,
HAS1, NTM, SOX21, NCK1, SLC9A4, GPR157, CUBN, NAPG, CABLES2, NDUFAF1, BRSK2, GYG1, ACACA, YWHAB, TCERG1, TBATA, TMED5, SCRT1
